microRNA set: GO0071599 otic vesicle development
Species: Homo sapiens
Database: miEAA, miRWalk GO mature

microRNAs (12):
- hsa-miR-1-3p
- hsa-miR-106a-5p
- hsa-miR-132-3p
- hsa-miR-148b-3p
- hsa-miR-185-5p
- hsa-miR-193b-3p
- hsa-miR-218-5p
- hsa-miR-26b-5p
- hsa-miR-29a-3p
- hsa-miR-29b-3p
- hsa-miR-324-3p
- hsa-miR-92a-3p
